# PMC4721115-13148 2016 171 MOESM1 ESM.xlsx-SOM Table 10-Gene Symbol GRHL3

Organism: Homo sapiens
Source: Enrichr library Rummagene transcription factors
Set type: gene sets mined from supplementary tables of open-access papers
Resource: https://rummagene.com/

Genes (35):
- FGFR2 (fibroblast growth factor receptor 2)
- HTR2A (5-hydroxytryptamine receptor 2A)
- SLC9D1 (solute carrier family 9 member D1)
- HLA-DRB3 (major histocompatibility complex, class II, DR beta 3)
- ADCY4 (adenylate cyclase 4)
- NPAS4 (neuronal PAS domain protein 4)
- SLC1A3 (solute carrier family 1 member 3)
- SH3TC1 (SH3 domain and tetratricopeptide repeats 1)
- CAMTA1 (calmodulin binding transcription activator 1)
- S100A6 (S100 calcium binding protein A6)
- MAGEE2 (MAGE family member E2)
- RAET1G (retinoic acid early transcript 1G)
- DDR1 (discoidin domain receptor tyrosine kinase 1)
- RAET1L (retinoic acid early transcript 1L)
- TNFRSF11A (TNF receptor superfamily member 11a)
- RAET1E (retinoic acid early transcript 1E)
- HLA-DRB1 (major histocompatibility complex, class II, DR beta 1)
- PITPNC1 (phosphatidylinositol transfer protein cytoplasmic 1)
- B3GALT4 (beta-1,3-galactosyltransferase 4)
- PPP2R2D (protein phosphatase 2 regulatory subunit Bdelta)
- STK32C (serine/threonine kinase 32C)
- GSTM5 (glutathione S-transferase mu 5)
- PTPRN2 (protein tyrosine phosphatase receptor type N2)
- CDK16 (cyclin dependent kinase 16)
- SPEF2 (sperm flagellar and cilia associated 2)
- TNFAIP8 (TNF alpha induced protein 8)
- KCNMB3 (potassium calcium-activated channel subfamily M regulatory beta subunit 3)
- PIWIL1 (piwi like RNA-mediated gene silencing 1)
- HLA-DRB4 (major histocompatibility complex, class II, DR beta 4)
- DOK6 (docking protein 6)
- GADL1 (GAD like acidic amino acid decarboxylase 1)
- GSTM1 (glutathione S-transferase mu 1)
- HLA-DRB5 (major histocompatibility complex, class II, DR beta 5)
- TMEM72 (transmembrane protein 72)
- MAD1L1 (mitotic arrest deficient 1 like 1)

Study: PMC4721115
